Organism: Homo sapiens
Source: Rat Genome Database Pathway Ontology annotations
Evidence codes: EXP inferred from experiment

Genes annotated directly: EXP from SMPDB (60):
- ABCC8 (ATP binding cassette subfamily C member 8)
- ABCC9 (ATP binding cassette subfamily C member 9)
- ADRB1 (adrenoceptor beta 1)
- AGTR1 (angiotensin II receptor type 1)
- ALG10B (ALG10 alpha-1,2-glucosyltransferase B)
- ATP1A1 (ATPase Na+/K+ transporting subunit alpha 1)
- ATP1A2 (ATPase Na+/K+ transporting subunit alpha 2)
- ATP1A3 (ATPase Na+/K+ transporting subunit alpha 3)
- ATP1A4 (ATPase Na+/K+ transporting subunit alpha 4)
- ATP1B1 (ATPase Na+/K+ transporting subunit beta 1)
- ATP1B2 (ATPase Na+/K+ transporting subunit beta 2)
- ATP1B3 (ATPase Na+/K+ transporting subunit beta 3)
- ATP1B4 (ATPase Na+/K+ transporting family member beta 4)
- ATP2A2 (ATPase sarcoplasmic/endoplasmic reticulum Ca2+ transporting 2)
- CACNA1C (calcium voltage-gated channel subunit alpha1 C)
- CACNA1G (calcium voltage-gated channel subunit alpha1 G)
- CACNA1H (calcium voltage-gated channel subunit alpha1 H)
- CACNA2D2 (calcium voltage-gated channel auxiliary subunit alpha2delta 2)
- CACNB1 (calcium voltage-gated channel auxiliary subunit beta 1)
- CALM1 (calmodulin 1)
- CHRM2 (cholinergic receptor muscarinic 2)
- DLG1 (discs large MAGUK scaffold protein 1)
- FXYD2 (FXYD domain containing ion transport regulator 2)
- HCN4 (hyperpolarization activated cyclic nucleotide gated potassium channel 4)
- ITPR1 (inositol 1,4,5-trisphosphate receptor type 1)
- KCNA5 (potassium voltage-gated channel subfamily A member 5)
- KCND3 (potassium voltage-gated channel subfamily D member 3)
- KCNE1 (potassium voltage-gated channel subfamily E regulatory subunit 1)
- KCNE2 (potassium voltage-gated channel subfamily E regulatory subunit 2)
- KCNH2 (potassium voltage-gated channel subfamily H member 2)
- KCNIP2 (potassium voltage-gated channel interacting protein 2)
- KCNJ11 (potassium inwardly rectifying channel subfamily J member 11)
- KCNJ2 (potassium inwardly rectifying channel subfamily J member 2)
- KCNJ3 (potassium inwardly rectifying channel subfamily J member 3)
- KCNJ4 (potassium inwardly rectifying channel subfamily J member 4)
- KCNJ5 (potassium inwardly rectifying channel subfamily J member 5)
- KCNJ8 (potassium inwardly rectifying channel subfamily J member 8)
- KCNK1 (potassium two pore domain channel subfamily K member 1)
- KCNQ1 (potassium voltage-gated channel subfamily Q member 1)
- MYLK (myosin light chain kinase)
- PLCB1 (phospholipase C beta 1)
- PLN (phospholamban)
- PRKACA (protein kinase cAMP-activated catalytic subunit alpha)
- PRKAR1A (protein kinase cAMP-dependent type I regulatory subunit alpha)
- RYR2 (ryanodine receptor 2)
- SCN5A (sodium voltage-gated channel alpha subunit 5)
- SLC8A1 (solute carrier family 8 member A1)
- SNTA1 (syntrophin alpha 1)
- SNTB1 (syntrophin beta 1)
- SNTB2 (syntrophin beta 2)
- TNNC1 (troponin C1, slow skeletal and cardiac type)
- TNNC2 (troponin C2, fast skeletal type)
- TNNI1 (troponin I1, slow skeletal type)
- TNNI2 (troponin I2, fast skeletal type)
- TNNI3 (troponin I3, cardiac type)
- TNNT1 (troponin T1, slow skeletal type)
- TNNT2 (troponin T2, cardiac type)
- TNNT3 (troponin T3, fast skeletal type)
- TPM1 (tropomyosin 1)
- TPM2 (tropomyosin 2)

Pathway: amiodarone pharmacodynamics pathway
The pathway of amiodarone-target interaction and of the biochemical or physiological responses to drug. Amiodarone has beta blocker-like and calcium channel blocker-like actions. Genetic variations can cause differences in the response of the organism to the drug.
Identifier: PW:0001658
Parent terms: is a amiodarone drug pathway
